# rno-miR-743b-5p

Organism: Rattus norvegicus
Source: miRDB v6.0
Method: targets predicted by MirTarget, scored from 50 to 100; a score above 80 is most likely real

Predicted targets, score 80 to 90 (43):
- Acbd3 (acyl-CoA binding domain containing 3)
- Acot1 (acyl-CoA thioesterase 1)
- Ap5z1 (adaptor related protein complex 5 subunit zeta 1)
- Atp1a3 (ATPase Na+/K+ transporting subunit alpha 3)
- Caskin1 (CASK interacting protein 1)
- Cbr3 (carbonyl reductase 3)
- Cd81 (Cd81 molecule)
- Cntnap4 (contactin associated protein family member 4)
- Commd8 (COMM domain containing 8)
- Cxxc4 (CXXC finger protein 4)
- Dio1 (iodothyronine deiodinase 1)
- Dkk2 (dickkopf WNT signaling pathway inhibitor 2)
- Dtymk (deoxythymidylate kinase)
- Dusp18 (dual specificity phosphatase 18)
- Enthd1 (ENTH domain containing 1)
- Etfdh (electron transfer flavoprotein dehydrogenase)
- Etnk2 (ethanolamine kinase 2)
- Inpp5f (inositol polyphosphate-5-phosphatase F)
- Kcna4 (potassium voltage-gated channel subfamily A member 4)
- Kctd10 (potassium channel tetramerization domain containing 10)
- Mapk8 (mitogen-activated protein kinase 8)
- Mpc2 (mitochondrial pyruvate carrier 2)
- Nars1 (asparaginyl-tRNA synthetase 1)
- Ndufaf3 (NADH:ubiquinone oxidoreductase complex assembly factor 3)
- Nqo2 (N-ribosyldihydronicotinamide:quinone dehydrogenase 2)
- Olfml2a (olfactomedin-like 2A)
- Pbx3 (PBX homeobox 3)
- Pcbp2 (poly(rC) binding protein 2)
- Pdcd1lg2 (programmed cell death 1 ligand 2)
- Pgrmc1 (progesterone receptor membrane component 1)
- Plekhh1 (pleckstrin homology, MyTH4 and FERM domain containing H1)
- Ppp4r3a (protein phosphatase 4, regulatory subunit 3A)
- Prkaa1 (protein kinase AMP-activated catalytic subunit alpha 1)
- Sdr16c6 (short chain dehydrogenase/reductase family 16C, member 6)
- Selenos (selenoprotein S)
- Slc16a12 (solute carrier family 16, member 12)
- Them4 (thioesterase superfamily member 4)
- Tmco1 (transmembrane and coiled-coil domains 1)
- Ttc33 (tetratricopeptide repeat domain 33)
- Wsb1 (WD repeat and SOCS box-containing 1)
- Ywhab (tyrosine 3-monooxygenase/tryptophan 5-monooxygenase activation protein, beta)
- Zfand6 (zinc finger AN1-type containing 6)
- Zmat2 (zinc finger, matrin type 2)

Predicted targets, score 90 to 100 (14):
Bend5, Fbxl3, Glcci1, Kif5c, Myadm, Ppfia2, Scd, Slc7a1, Srsf1, Stx11, Sulf1, Ywhaq, Zbtb6, Zfyve26
